Muscle Damage
Homo sapiens, Harmonizome dataset DisGeNET Gene-Phenotype Associations

disease cluster belonging to disease group normalvariation (Genetic Association Database)

Link: https://www.disgenet.org/browser/0/1/0/C0410158
Set type: phenotype
Association: gene-phenotype associations curated from genetic association studies
Measurement: genetic association by data aggregation from genome-wide association and other genetic association studies

Genes (156):
ACOX1, ACTB, ACTN3, ADIPOQ, AGT, AHSA1, AIMP2, AKT1, ALPP, APLN, APOE, AQP4, ARG1, ASRGL1, ATRNL1, B4GALNT2, BDNF, BIRC2, BMP2, BMP7, CAMK4, CAPN2, CASP1, CAST, CAT,
CAV3, CCL2, CCL27, CCL7, CCN2, CCND1, CCR2, CD55, CHPT1, CMA1, CPT1A, CPT2, CRK, CRP, CRYAB, CSRP3, CTSL, CXCL10, CXCL8, DES, DMD, DNM1L, DTNA, DUX4, DYSF,
EMD, EPHB2, ERFE, FAS, FBN1, FBXO32, FHL1, FSD1, FSD1L, GABPA, GDA, GDF2, GORASP1, GPT, GRAP2, GZMB, HLA-A, HLA-DRB1, HMGB1, HMGB3, HMOX1, HSPA1A, HSPA1B, HSPA4, HSPA5,
HSPB1, HSPB2, HSPB3, IFIH1, IGF1, IGF2, IL10, IL15, IL23A, IL6, LALBA, MAPK1, MAPK14, MAPK8, MB, MCAT, MCTS1, MGAM, MIP, MMP9, MOCOS, MORC3, MSC, MYLK, MYLK2,
MYLK3, MYOF, MYOG, NAT10, NEFL, NFE2L2, NLRP3, NOS1, NRG1, OAT, PDE5A, PDLIM3, PHLDA1, POLDIP2, PPARD, PPARGC1A, PRTN3, PRX, RELA, RGS12, RNF19A, RYR1, RYR2, S100B, SI,
SLC16A1, SLPI, SMCP, SMN1, SMN2, SNRPN, SNTA1, SNURF, SPARCL1, SPP1, STMN1, SYT1, TAGLN, TGFB1, TIA1, TIGAR, TLR2, TLR6, TNF, TNFSF10, TNNI1, TNNI2, TNNI3, TRIM55, TRIM63,
TTN, VEGFA, WNK1, XIRP2, ZC4H2, ZEB1
